# neurosecretory neuron

Organism: Danio rerio
Source: Alliance of Genome Resources curated wild-type expression
Aspect: zebrafish anatomy

Genes expressed here (1):
- oxt (oxytocin): (Larval:Protruding-mouth, immunohistochemistry) PMID:22014522

Identifier: ZFA:0009186
Synonyms: neurosecretory neurons
Parent terms: is a efferent neuron
